Gene list: cell corpse number decreased WBPhenotype:0002045
Species: Caenorhabditis elegans
Database: WormEnrichr library Phenotypes WormBase 2018
Set type: genes associated with a phenotype

Genes (35):
ant-1.1, atg-7, atl-1, atm-1, C43F9.18, cbp-1, ced-3, ced-4, cep-1, chk-1, daf-16, daf-2, eel-1, efk-1, efn-2, efn-3, eif-3.K, epg-6, F53E2.2, ifa-1, mek-1, mpk-1, mpst-7, mtm-1, nst-1,
rab-5, rad-54.L, sgk-1, sun-1, vab-1, vab-2, vps-34, wwp-1, xpb-1, xpd-1
